# DNA polymerase activity

Organism: Arabidopsis thaliana
Source: Gene Ontology annotations
Aspect: molecular function
Evidence codes: EXP inferred from experiment; IDA direct assay; IEA electronic annotation; ISS sequence or structural similarity

Catalysis of the reaction: a 2'-deoxyribonucleoside 5'-triphosphate + DNA(n) = diphosphate + DNA(n+1).

Genes annotated directly (5):
- TIL2 (DNA polymerase epsilon catalytic subunit): enables, ISS; IEA
- TIL1 (DNA polymerase epsilon catalytic subunit): enables, ISS; IEA
- AT1G49980 (DNA/RNA polymerases superfamily protein): enables, EXP PMID:15200644; EXP PMID:17550419; IEA
- POLH (Y-family DNA polymerase H): enables, EXP PMID:16857217; EXP PMID:18366182; IEA
- Pol{lambda} (DNA polymerase lambda (POLL)): enables, IDA PMID:38217735; IEA

Genes annotated directly: enables, IEA (10):
AT1G58889, AT1G59265, AT5G63960, ICU2, POLD2, POLGAMMA1, POLGAMMA2, RE2, REV3, TERT

Further genes annotated to more specific terms (13):
AT1G14460, AT1G74350, AT4G18820, AT4G24790, AT4G32700, AT5G04050, AT5G45720, AT5G52800, matK, MATR, POLD3, REV1, STI

Identifier: GO:0034061
Parent terms: is a nucleotidyltransferase activity; is a catalytic activity, acting on DNA
Child terms with annotated genes: DNA-directed DNA polymerase activity (21); RNA-directed DNA polymerase activity (8)
